TUBERCULOSIS
Homo sapiens, Enrichr library GWAS Catalog 2025

Set type: genes mapped to variants associated with a trait
Resource: https://www.ebi.ac.uk/gwas

Genes (58):
- AGMO (alkylglycerol monooxygenase)
- ASAP1 (ArfGAP with SH3 domain, ankyrin repeat and PH domain 1)
- ASNS (asparagine synthetase (glutamine-hydrolyzing))
- BTNL2 (butyrophilin like 2)
- C2CD2 (C2 calcium dependent domain containing 2)
- CABLES1 (Cdk5 and Abl enzyme substrate 1)
- CFAP54 (cilia and flagella associated protein 54)
- CLCN6 (Cl-/H+ antiporter 6)
- CNOT6L (CCR4-NOT transcription complex subunit 6 like)
- CTAGE1 (cutaneous T cell lymphoma-associated antigen 1)
- CYP2C8 (cytochrome P450 family 2 subfamily C member 8)
- DCUN1D5 (defective in cullin neddylation 1 domain containing 5)
- DMRTA1 (DMRT like family A1)
- DPF3 (double PHD fingers 3)
- DROSHA (drosha ribonuclease III)
- DSCAM (DS cell adhesion molecule)
- DYNC2H1 (dynein cytoplasmic 2 heavy chain 1)
- E2F7 (E2F transcription factor 7)
- ESRRB (estrogen related receptor beta)
- GATA6 (GATA binding protein 6)
- GRAMD2B (GRAM domain containing 2B)
- HGF (hepatocyte growth factor)
- HLA-B (major histocompatibility complex, class I, B)
- HLA-C (major histocompatibility complex, class I, C)
- HLA-DQA1 (major histocompatibility complex, class II, DQ alpha 1)
- HLA-DQB1 (major histocompatibility complex, class II, DQ beta 1)
- HLA-DRA (major histocompatibility complex, class II, DR alpha)
- HLA-DRB1 (major histocompatibility complex, class II, DR beta 1)
- HLA-DRB5 (major histocompatibility complex, class II, DR beta 5)
- HTT (huntingtin)
- IL2RB (interleukin 2 receptor subunit beta)
- KIAA2013 (KIAA2013)
- LRPAP1 (LDL receptor related protein associated protein 1)
- MFN2 (mitofusin 2)
- MIIP (migration and invasion inhibitory protein)
- MSANTD1 (Myb/SANT DNA binding domain containing 1)
- MTHFR (methylenetetrahydrofolate reductase)
- NAA60 (N-alpha-acetyltransferase 60, NatF catalytic subunit)
- NCS1 (neuronal calcium sensor 1)
- NPPA (natriuretic peptide A)
- NPPB (natriuretic peptide B)
- PCSK6 (proprotein convertase subtilisin/kexin type 6)
- PLD5 (phospholipase D family member 5)
- PLOD1 (procollagen-lysine,2-oxoglutarate 5-dioxygenase 1)
- RBBP8 (RB binding protein 8, endonuclease)
- RGS12 (regulator of G protein signaling 12)
- RNF187 (ring finger protein 187)
- SALL2 (spalt like transcription factor 2)
- SMOC1 (SPARC related modular calcium binding 1)
- SOX11 (SRY-box transcription factor 11)
- SPON1 (spondin 1)
- TENT4A (terminal nucleotidyltransferase 4A)
- TGM6 (transglutaminase 6)
- TNFRSF1B (TNF receptor superfamily member 1B)
- TNFRSF8 (TNF receptor superfamily member 8)
- VWA8 (von Willebrand factor A domain containing 8)
- WT1 (WT1 transcription factor)
- ZFPM2 (zinc finger protein, FOG family member 2)
